Organism: Homo sapiens
Source: ChEA3 tissue library, osteoblast
Content: genes co-expressed with the factor in samples of this tissue

Co-expressed genes (300):
NFKBIB, ASPHD1, CEACAM22P, C1orf115, IGHVII-30-43, PLEKHA4, RP11-566K19.12, MORN3, PABIR3, MYT1L, NECTIN4-AS1, XKR4, MYOZ3, PALM3, MEFV, FAM153A, HIRIP3, DNAAF1, AL354828.2, CACNG8, SLC9A4, GDF11, C22orf46P, ZSWIM9, RP11-814E24.1,
AC110926.4, LAIR1, P2RX5-TAX1BP3, VSIG1, DUX4L19, EIF4E1B, HLA-V, NDUFV3, FAM74A4, PCDH11Y, CDHR4, CABP4, CA11, RASSF3, SNX8, NET1, RP11-467J12.4, USHBP1, TAF15, ALDH1L1, H2BC26, TCEANC2, POU2AF1, ARL5C, PYHIN1,
CDK11B, CTB-134H23.3, RP11-2I17.1, ZNF707, NUDT16, TSLIG3C, SLC5A5, ADIPOQ, STAP2, SLC11A1, FBXW4, NSRP1, ARHGAP11A, SIGLEC10, CREB3L3, DCX, TAF3, CHAF1A, CTB-159G17.3, RP11-483E23.2, HTR3E, PRSS27, GSG1L, SAG, CFAP92,
CD33, CEACAM1, RP11-231P20.2, KLB, CCR4, C15orf40, CCL5, IFT54, ACKR2, RP11-216M21.1, MRPS5, PSMC3IP, RP4-701O16.5, SVOPL, TRAK2, TCF23, CASP16P, STUM, CYP4B1, GNG4, MAP3K15, SH2D3A, OR1X1P, CIMIP5, RHBG,
ESF1, RP11-492D6.3, GUCY2EP, BTNL9, AC243687.1, NSG1, AC007347.1, WDR43, HAMP, TSR2, SLC34A1, ZNF354B, RBM22P2, RP11-153M7.3, GPR82, RASGRP3, YWHAQP5, AC073065.3, GPS2, CACNA1F, LCK, UTP11, HYAL4, TMEM105, ELAVL4,
XKR9, DAND5, HNRNPA1P40, RNFT2, MACC1, MYO3B, RP11-10O17.1, GRAP2, SLC16A10, CSF2RA, MAS1, SPACA6, ANP32B, SCN2B, MOGAT3, ARHGAP11B, MTFMT, RPS6KA5, CFAP74, CYP4F8, C12orf60, APOBEC3A, HMCN2, SPIRE2, IKZF3,
CTC-539A10.7, HINT3, CYTH4, ACBD7, LDHBP1, LRG1, MROH7, RIMS2, PSMG4, GNL1, SPATA21, SCIMP, AC073657.1, HBG2, BCL2L2, TMEM266, VWA5B1, KLHL6, INGX, CTC-281F24.3, CTD-3088G3.8, ADGRV1, EPB41L4A, C1orf210, MGC2752,
IL40, SLC4A1, CHRNA7, WDR74, GXYLT1, SYTL1, TCEAL2, SYP, HAP1, ORC4, HP, DRC8, CDH12, DOCK8, AC011380.8, UPF3B, RPUSD4, ZNF90, ZNF101, LRRC69, AP4S1, MFAP1, PDCD6IPP2, MCF2L2, CA5A,
GEMIN6, ZAN, MUC4, ITGAL, RP11-804M7.1, PRB1, AP005901.1, RPS6P20, KCNJ5, SSTR2, MYH16, SLC27A5, GPATCH4, ZNF835, TNFRSF9, RAB11FIP4, FAM221A, AL353898.1, CDC42BPG, MARVELD3, FUT1, BORCS8, OR4C3, RBM47, BNIP3P28,
GABRG3, HERC2P8, LILRA5, ANKRD62, LCN8, ZNF326, UPB1, ASB3, MS4A7, CA14, GFI1B, TLCD3B, CUX2, GNRHR2, CHGB, CFAP54, C9orf85, SLC24A4, TMPRSS3, PTPRT, ORC6, SSX2B, SAP18, SLC36A2, RP11-331G2.6,
RASAL1, LIN28A, CNDP1, PSMD9, ZC3H11D, AL691477.1, ZBTB8B, ELOCP33, CENPL, AC131263.1, HERC2P5, NOTCH4, PTAFR, PIWIL3, PRSS40A, PTGES3L, KLC3, ROPN1B, GRAMD4P3, CACNA1D, RP11-849H4.2, ZSCAN5A, ATAD3C, RRP8, HMGB1P39,
ALG14, GAB2, MTND4P30, TMBIM7P, HNRNPA1P54, AL049794.1, SLC14A2, SHC1P2, BNIP3P37, GUSBP3, IGHVII-20-3, RND2, CYSLTR1, FCAR, IK, CHCHD7, REXO1L1P, MS4A10, KCNJ6, ZC3H12D, SHE, HMGN5, TMEM145, IYD, ZNF556

Transcription factor: CENPB (centromere protein B)
